# Elevated expression in retina (tissue) (part 2 of 2)

Organism: Homo sapiens
Source: Human Protein Atlas

Genes, continued:
- MEGF9: (tissue enhanced, 63.2 nTPM)
- MGARP: (group enriched, 108.3 nTPM)
- MINAR1: (tissue enhanced, 6.3 nTPM)
- MKRN3: (tissue enhanced, 8.2 nTPM)
- MOK: (tissue enhanced, 116.9 nTPM)
- MPP4: (tissue enriched, 265.2 nTPM)
- MREG: (tissue enhanced, 43.4 nTPM)
- MSI1: (tissue enriched, 96.8 nTPM)
- MSI2: (tissue enhanced, 116.8 nTPM)
- MTCL1: (group enriched, 14.4 nTPM)
- MTMR7: (tissue enhanced, 26.3 nTPM)
- MYH15 (myosin heavy chain 15): (tissue enhanced, 3.0 nTPM)
- MYO3A: (group enriched, 14.3 nTPM)
- MYO3B: (tissue enhanced, 5.4 nTPM)
- MYO9A: (tissue enhanced, 57.2 nTPM)
- NAPB: (group enriched, 142.7 nTPM)
- NAT16: (group enriched, 6.4 nTPM)
- NBEA: (tissue enriched, 59.2 nTPM)
- NDNF (neuron derived neurotrophic factor): (tissue enhanced, 53.2 nTPM)
- NDST3: (tissue enhanced, 2.5 nTPM)
- NEFL: (group enriched, 82.9 nTPM)
- NEFM: (group enriched, 84.1 nTPM)
- NELL2: (tissue enhanced, 78.9 nTPM)
- NETO1: (group enriched, 32.0 nTPM)
- NEUROD1: (group enriched, 131.5 nTPM)
- NEUROD4: (group enriched, 28.0 nTPM)
- NHLH2: (group enriched, 1.9 nTPM)
- NIM1K: (group enriched, 9.5 nTPM)
- NKAPL: (tissue enhanced, 11.7 nTPM)
- NLGN1: (tissue enhanced, 10.2 nTPM)
- NLK: (tissue enhanced, 72.8 nTPM)
- NME1-NME2: (tissue enhanced, 47.6 nTPM)
- NMUR1: (tissue enhanced, 7.6 nTPM)
- NOL4: (tissue enhanced, 5.8 nTPM)
- NOL4L: (tissue enhanced, 45.9 nTPM)
- NOXRED1: (group enriched, 4.0 nTPM)
- NPFFR1: (group enriched, 2.8 nTPM)
- NPVF: (tissue enriched, 204.2 nTPM)
- NR2E1: (group enriched, 28.4 nTPM)
- NR2E3: (tissue enriched, 121.9 nTPM)
- NRCAM: (tissue enhanced, 34.8 nTPM)
- NRG3: (tissue enhanced, 4.8 nTPM)
- NRIP3: (tissue enhanced, 22.6 nTPM)
- NRL: (tissue enriched, 294.2 nTPM)
- NRSN1: (group enriched, 20.9 nTPM)
- NRXN3: (tissue enhanced, 39.8 nTPM)
- NTM: (tissue enhanced, 67.0 nTPM)
- NTNG1 (netrin G1): (tissue enhanced, 9.5 nTPM)
- NTNG2: (tissue enhanced, 19.3 nTPM)
- NXNL1: (group enriched, 59.7 nTPM)
- NXPH2: (group enriched, 2.1 nTPM)
- NYAP2 (neuronal tyrosine-phosphorylated phosphoinositide-3-kinase adaptor 2): (group enriched, 3.6 nTPM)
- OLFM3: (group enriched, 6.8 nTPM)
- ONECUT1: (group enriched, 3.8 nTPM)
- ONECUT2: (tissue enhanced, 5.0 nTPM)
- ONECUT3 (one cut homeobox 3): (tissue enhanced, 2.0 nTPM)
- OPCML: (group enriched, 10.5 nTPM)
- OPN1LW: (tissue enriched, 237.8 nTPM)
- OPN1MW: (tissue enriched, 12.6 nTPM)
- OPN1MW3: (tissue enriched, 44.9 nTPM)
- OPN1SW: (tissue enriched, 38.0 nTPM)
- OR10AD1: (tissue enhanced, 2.3 nTPM)
- OR14J1: (tissue enhanced, 1.7 nTPM)
- OR1A1: (tissue enhanced, 1.3 nTPM)
- OR1Q1: (tissue enhanced, 1.1 nTPM)
- OR2AT4 (olfactory receptor family 2 subfamily AT member 4): (tissue enhanced, 1.6 nTPM)
- OR2L13: (group enriched, 2.0 nTPM)
- OR2L2: (tissue enhanced, 1.5 nTPM)
- OR2M3: (tissue enhanced, 3.4 nTPM)
- OR2V1: (tissue enhanced, 1.7 nTPM)
- OR5AS1: (tissue enhanced, 2.6 nTPM)
- OR6B3: (tissue enriched, 19.3 nTPM)
- OR6Y1: (tissue enhanced, 1.2 nTPM)
- OSBP2: (tissue enhanced, 149.3 nTPM)
- OTX2: (group enriched, 259.6 nTPM)
- OVCH2: (group enriched, 85.4 nTPM)
- PACSIN1: (group enriched, 59.7 nTPM)
- PAK5: (group enriched, 4.3 nTPM)
- PAQR4: (tissue enhanced, 59.2 nTPM)
- PAQR9: (tissue enhanced, 8.9 nTPM)
- PAX6: (group enriched, 63.9 nTPM)
- PCARE: (tissue enriched, 26.4 nTPM)
- PCBP3: (tissue enhanced, 75.7 nTPM)
- PCBP4: (tissue enhanced, 363.6 nTPM)
- PCDH15: (group enriched, 57.2 nTPM)
- PCDHA11: (tissue enhanced, 2.2 nTPM)
- PCDHGC4: (group enriched, 6.0 nTPM)
- PCLO: (tissue enhanced, 20.1 nTPM)
- PCMTD2: (tissue enhanced, 164.6 nTPM)
- PCP2: (group enriched, 31.1 nTPM)
- PCSK2: (tissue enhanced, 33.2 nTPM)
- PCYT1B: (tissue enhanced, 11.2 nTPM)
- PDC: (tissue enriched, 618.7 nTPM)
- PDE6A: (tissue enriched, 1001.0 nTPM)
- PDE6B: (tissue enriched, 357.2 nTPM)
- PDE6C: (tissue enriched, 21.4 nTPM)
- PDE6G: (tissue enriched, 1904.6 nTPM)
- PDE6H: (tissue enriched, 844.1 nTPM)
- PEX5L: (tissue enhanced, 14.1 nTPM)
- PFKFB2: (tissue enhanced, 77.2 nTPM)
- PFKP: (tissue enhanced, 250.0 nTPM)
- PHLPP2: (tissue enhanced, 29.8 nTPM)
- PHYHIPL: (tissue enhanced, 28.2 nTPM)
- PKD2L1: (tissue enhanced, 12.3 nTPM)
- PLA2G4C: (tissue enhanced, 73.1 nTPM)
- PLAG1: (tissue enhanced, 7.2 nTPM)
- PLCD4: (group enriched, 153.9 nTPM)
- PLCH1: (tissue enhanced, 11.5 nTPM)
- PLCH2 (phospholipase C eta 2): (tissue enhanced, 41.6 nTPM)
- PLCXD2: (tissue enhanced, 13.7 nTPM)
- PLEKHB1: (tissue enhanced, 703.2 nTPM)
- PLEKHD1: (tissue enhanced, 8.1 nTPM)
- PLPPR5: (tissue enhanced, 1.5 nTPM)
- PLXDC1: (tissue enhanced, 44.9 nTPM)
- POU4F1: (tissue enhanced, 2.4 nTPM)
- PPARGC1B: (tissue enhanced, 11.2 nTPM)
- PPEF2 (protein phosphatase with EF-hand domain 2): (tissue enriched, 221.1 nTPM)
- PPFIA2: (group enriched, 46.4 nTPM)
- PPM1E: (group enriched, 20.7 nTPM)
- PPP1R3E: (tissue enhanced, 43.4 nTPM)
- PPP1R9A: (tissue enhanced, 17.2 nTPM)
- PPP2R2B: (group enriched, 39.7 nTPM)
- PPP3R1: (tissue enhanced, 175.8 nTPM)
- PRCD: (tissue enriched, 44.6 nTPM)
- PRELID2: (tissue enhanced, 14.6 nTPM)
- PROM1: (tissue enriched, 252.8 nTPM)
- PRPH2: (tissue enriched, 594.9 nTPM)
- PRSS35: (tissue enhanced, 46.8 nTPM)
- PRSS56: (tissue enhanced, 4.9 nTPM)
- PRTG: (tissue enhanced, 9.6 nTPM)
- PSKH2: (tissue enriched, 2.3 nTPM)
- PSRC1 (proline and serine rich coiled-coil 1): (group enriched, 38.7 nTPM)
- PTH2R (parathyroid hormone 2 receptor): (tissue enhanced, 15.2 nTPM)
- PTPN13: (tissue enhanced, 115.1 nTPM)
- PURG: (tissue enhanced, 4.0 nTPM)
- PVALB: (tissue enhanced, 346.2 nTPM)
- RAB39B: (tissue enhanced, 9.2 nTPM)
- RAB41: (tissue enriched, 53.5 nTPM)
- RALGPS2: (tissue enhanced, 49.8 nTPM)
- RASGRF2: (tissue enhanced, 21.2 nTPM)
- RASGRP1: (tissue enhanced, 16.6 nTPM)
- RASSF2 (Ras association domain family member 2): (tissue enhanced, 150.9 nTPM)
- RAX: (group enriched, 14.8 nTPM)
- RAX2: (tissue enriched, 59.9 nTPM)
- RBP3: (tissue enriched, 504.0 nTPM)
- RCVRN (recoverin): (tissue enriched, 430.9 nTPM)
- RD3: (tissue enriched, 43.8 nTPM)
- RD3L (RD3 like): (group enriched, 12.4 nTPM)
- RDH12: (group enriched, 206.6 nTPM)
- RDH8: (tissue enriched, 106.2 nTPM)
- REV3L: (tissue enhanced, 24.2 nTPM)
- RGR: (group enriched, 129.0 nTPM)
- RGS8: (group enriched, 28.2 nTPM)
- RGS9BP: (group enriched, 16.1 nTPM)
- RHBDL3: (tissue enhanced, 24.2 nTPM)
- RHO: (tissue enriched, 3767.6 nTPM)
- RIMKLA: (tissue enhanced, 10.3 nTPM)
- RIMS2: (group enriched, 72.6 nTPM)
- RLBP1 (retinaldehyde binding protein 1): (tissue enriched, 246.4 nTPM)
- RNF157: (tissue enhanced, 54.7 nTPM)
- RNF182: (tissue enhanced, 8.1 nTPM)
- RNFT2: (group enriched, 4.6 nTPM)
- ROM1: (tissue enriched, 1101.4 nTPM)
- RORB: (tissue enriched, 51.5 nTPM)
- RP1: (tissue enriched, 218.9 nTPM)
- RP1L1: (tissue enriched, 41.0 nTPM)
- RPE65: (tissue enhanced, 7.8 nTPM)
- RPGRIP1: (group enriched, 171.2 nTPM)
- RRH: (tissue enriched, 70.0 nTPM)
- RS1: (tissue enriched, 198.0 nTPM)
- RSKR: (tissue enhanced, 5.3 nTPM)
- RTBDN: (tissue enriched, 267.5 nTPM)
- RUFY3: (tissue enhanced, 111.4 nTPM)
- RXRG (retinoid X receptor gamma): (tissue enhanced, 22.5 nTPM)
- SAG: (tissue enriched, 1359.9 nTPM)
- SAMD15 (sterile alpha motif domain containing 15): (tissue enhanced, 13.8 nTPM)
- SAMD7: (tissue enriched, 124.2 nTPM)
- SANBR: (tissue enhanced, 10.4 nTPM)
- SCAMP5: (tissue enhanced, 263.3 nTPM)
- SCAPER: (tissue enhanced, 51.2 nTPM)
- SCG3: (tissue enhanced, 52.5 nTPM)
- SCGB1C1: (tissue enhanced, 3.1 nTPM)
- SCN1A: (tissue enhanced, 3.1 nTPM)
- SCN8A: (group enriched, 7.3 nTPM)
- SCRT2: (group enriched, 3.6 nTPM)
- SEC14L3: (tissue enhanced, 8.4 nTPM)
- SEMA3A: (tissue enhanced, 20.9 nTPM)
- SEMA7A: (tissue enhanced, 32.1 nTPM)
- SEPTIN4: (group enriched, 375.4 nTPM)
- SERINC4: (tissue enriched, 14.2 nTPM)
- SERPINE3: (tissue enhanced, 1.7 nTPM)
- SERPINI1 (serpin family I member 1): (group enriched, 78.2 nTPM)
- SGIP1: (tissue enriched, 152.0 nTPM)
- SH3GL2: (group enriched, 69.5 nTPM)
- SH3TC2: (group enriched, 3.6 nTPM)
- SHROOM2: (tissue enhanced, 19.3 nTPM)
- SIAH3: (tissue enhanced, 1.1 nTPM)
- SIX3: (tissue enhanced, 23.5 nTPM)
- SLC12A5: (tissue enhanced, 109.4 nTPM)
- SLC16A6: (tissue enhanced, 28.4 nTPM)
- SLC17A6: (tissue enhanced, 7.3 nTPM)
- SLC17A7: (group enriched, 292.9 nTPM)
- SLC1A3 (solute carrier family 1 member 3): (group enriched, 204.7 nTPM)
- SLC1A7: (tissue enriched, 37.4 nTPM)
- SLC23A2 (solute carrier family 23 member 2): (tissue enhanced, 99.4 nTPM)
- SLC24A1: (tissue enriched, 179.2 nTPM)
- SLC24A2: (tissue enhanced, 15.2 nTPM)
- SLC24A4 (solute carrier family 24 member 4): (group enriched, 11.4 nTPM)
- SLC35F1 (solute carrier family 35 member F1): (tissue enhanced, 12.2 nTPM)
- SLC35F4 (solute carrier family 35 member F4): (group enriched, 6.0 nTPM)
- SLC38A3: (group enriched, 160.5 nTPM)
- SLC4A10 (solute carrier family 4 member 10): (group enriched, 31.8 nTPM)
- SLC4A5: (group enriched, 38.8 nTPM)
- SLC4A7: (tissue enhanced, 67.5 nTPM)
- SLC4A8: (group enriched, 10.3 nTPM)
- SLC6A1: (group enriched, 34.6 nTPM)
- SLC6A15: (tissue enhanced, 14.6 nTPM)
- SLC6A6: (tissue enhanced, 133.6 nTPM)
- SLC7A14: (group enriched, 5.7 nTPM)
- SLC8A3: (group enriched, 9.4 nTPM)
- SLITRK2: (group enriched, 30.4 nTPM)
- SMIM18: (group enriched, 3.4 nTPM)
- SMIM36: (group enriched, 10.0 nTPM)
- SMIM40: (tissue enriched, 43.4 nTPM)
- SMIM44: (group enriched, 16.5 nTPM)
- SNAP91: (tissue enhanced, 85.1 nTPM)
- SNCB: (group enriched, 169.1 nTPM)
- SPDYE18: (tissue enhanced, 4.5 nTPM)
- SPINK9: (tissue enhanced, 2.0 nTPM)
- SPTBN5: (group enriched, 25.0 nTPM)
- SRRM3: (group enriched, 25.2 nTPM)
- SRRM4: (group enriched, 27.0 nTPM)
- SSX2IP: (tissue enhanced, 109.9 nTPM)
- ST18: (group enriched, 7.5 nTPM)
- ST8SIA3: (tissue enhanced, 7.0 nTPM)
- STAC2: (tissue enhanced, 112.3 nTPM)
- STK35 (serine/threonine kinase 35): (tissue enriched, 110.2 nTPM)
- STX3: (tissue enriched, 290.0 nTPM)
- STXBP1: (tissue enhanced, 188.2 nTPM)
- SV2B: (group enriched, 52.2 nTPM)
- SVOP: (group enriched, 12.1 nTPM)
- SYDE2: (tissue enhanced, 7.1 nTPM)
- SYNJ1: (tissue enhanced, 44.8 nTPM)
- SYP: (tissue enhanced, 288.2 nTPM)
- SYT1: (group enriched, 187.2 nTPM)
- SYT14: (tissue enhanced, 3.6 nTPM)
- SYT9: (tissue enhanced, 7.0 nTPM)
- TACR3: (group enriched, 2.5 nTPM)
- TAF1L: (group enriched, 1.5 nTPM)
- TAFA3: (tissue enhanced, 42.5 nTPM)
- TAFA4: (group enriched, 10.3 nTPM)
- TBC1D32: (tissue enhanced, 6.9 nTPM)
- TCERG1L: (tissue enhanced, 5.7 nTPM)
- TDRD7: (tissue enhanced, 58.4 nTPM)
- TEX12: (group enriched, 8.0 nTPM)
- TF: (group enriched, 2256.7 nTPM)
- TFAP2B: (tissue enhanced, 13.7 nTPM)
- TFAP2E: (group enriched, 3.2 nTPM)
- THSD7B: (tissue enriched, 18.0 nTPM)
- TIGD4: (tissue enriched, 20.4 nTPM)
- TLCD3B: (tissue enhanced, 63.1 nTPM)
- TLCD5: (tissue enhanced, 48.1 nTPM)
- TLX2: (tissue enhanced, 2.9 nTPM)
- TMEM108: (tissue enhanced, 32.3 nTPM)
- TMEM169: (tissue enhanced, 3.2 nTPM)
- TMEM196: (tissue enhanced, 19.5 nTPM)
- TMEM215: (tissue enriched, 16.9 nTPM)
- TMEM221 (transmembrane protein 221): (tissue enhanced, 8.8 nTPM)
- TMEM237: (tissue enriched, 71.7 nTPM)
- TMEM244: (tissue enriched, 59.4 nTPM)
- TMEM74: (tissue enhanced, 2.3 nTPM)
- TNR: (group enriched, 15.1 nTPM)
- TNRC6C: (tissue enhanced, 22.8 nTPM)
- TOX3: (tissue enhanced, 16.4 nTPM)
- TPD52: (tissue enhanced, 173.2 nTPM)
- TPRX1 (tetrapeptide repeat homeobox 1): (group enriched, 1.0 nTPM)
- TRAJ1: (group enriched, 87.6 nTPM)
- TRAJ10 (T cell receptor alpha joining 10): (tissue enhanced, 29.7 nTPM)
- TRAJ11: (group enriched, 26.2 nTPM)
- TRAJ12: (group enriched, 29.0 nTPM)
- TRAJ13: (group enriched, 26.0 nTPM)
- TRAJ14: (group enriched, 20.3 nTPM)
- TRAJ16: (group enriched, 16.2 nTPM)
- TRAJ17: (tissue enhanced, 14.9 nTPM)
- TRAJ18: (group enriched, 14.9 nTPM)
- TRAJ19: (group enriched, 19.3 nTPM)
- TRAJ2 (T cell receptor alpha joining 2 (non-functional)): (tissue enriched, 68.0 nTPM)
- TRAJ20: (group enriched, 10.5 nTPM)
- TRAJ21: (group enriched, 11.3 nTPM)
- TRAJ22: (group enriched, 12.0 nTPM)
- TRAJ23: (group enriched, 12.0 nTPM)
- TRAJ24: (tissue enhanced, 7.9 nTPM)
- TRAJ25: (group enriched, 5.9 nTPM)
- TRAJ26 (T cell receptor alpha joining 26): (tissue enhanced, 10.0 nTPM)
- TRAJ27: (tissue enhanced, 13.8 nTPM)
- TRAJ28: (tissue enhanced, 13.7 nTPM)
- TRAJ29: (tissue enhanced, 10.9 nTPM)
- TRAJ3: (tissue enriched, 83.4 nTPM)
- TRAJ30: (tissue enhanced, 10.3 nTPM)
- TRAJ31: (group enriched, 16.3 nTPM)
- TRAJ32: (tissue enhanced, 11.8 nTPM)
- TRAJ33: (group enriched, 17.6 nTPM)
- TRAJ34: (tissue enhanced, 16.1 nTPM)
- TRAJ35 (T cell receptor alpha joining 35 (non-functional)): (group enriched, 13.3 nTPM)
- TRAJ36: (tissue enriched, 24.8 nTPM)
- TRAJ37: (tissue enhanced, 25.9 nTPM)
- TRAJ38: (group enriched, 21.2 nTPM)
- TRAJ39: (tissue enhanced, 24.7 nTPM)
- TRAJ4: (group enriched, 52.2 nTPM)
- TRAJ40: (group enriched, 18.9 nTPM)
- TRAJ41: (tissue enhanced, 10.8 nTPM)
- TRAJ42: (group enriched, 21.3 nTPM)
- TRAJ43: (tissue enhanced, 12.9 nTPM)
- TRAJ44: (group enriched, 19.3 nTPM)
- TRAJ45: (tissue enhanced, 19.9 nTPM)
- TRAJ46: (tissue enriched, 12.0 nTPM)
- TRAJ47: (tissue enhanced, 12.6 nTPM)
- TRAJ48: (tissue enhanced, 25.9 nTPM)
- TRAJ49: (tissue enriched, 380.7 nTPM)
- TRAJ5: (tissue enhanced, 41.0 nTPM)
- TRAJ6 (T cell receptor alpha joining 6): (group enriched, 52.7 nTPM)
- TRAJ7: (group enriched, 39.4 nTPM)
- TRAJ9: (tissue enhanced, 28.1 nTPM)
- TRH: (group enriched, 32.7 nTPM)
- TRIM36: (group enriched, 40.9 nTPM)
- TRIM67: (group enriched, 3.1 nTPM)
- TRIM9: (group enriched, 21.5 nTPM)
- TRMT9B: (group enriched, 22.7 nTPM)
- TRNP1: (tissue enhanced, 78.2 nTPM)
- TRPC3: (tissue enhanced, 3.6 nTPM)
- TRPM1: (group enriched, 16.2 nTPM)
- TSPAN19: (tissue enhanced, 4.0 nTPM)
- TTC39C (tetratricopeptide repeat domain 39C): (tissue enhanced, 132.5 nTPM)
- TUB (TUB bipartite transcription factor): (tissue enhanced, 76.5 nTPM)
- TULP1: (tissue enriched, 194.3 nTPM)
- UBAP1L: (group enriched, 24.5 nTPM)
- UBE2QL1 (ubiquitin conjugating enzyme E2 QL1): (group enriched, 26.3 nTPM)
- UNC119 (unc-119 lipid binding chaperone): (tissue enriched, 1084.9 nTPM)
- UNC13A (unc-13 homolog A): (group enriched, 17.1 nTPM)
- UNC13C: (tissue enhanced, 17.5 nTPM)
- UNC5D: (tissue enhanced, 4.5 nTPM)
- UNC79: (group enriched, 5.0 nTPM)
- UNC80: (group enriched, 17.6 nTPM)
- USH2A: (group enriched, 17.8 nTPM)
- USP49: (tissue enhanced, 8.3 nTPM)
- UTS2B: (tissue enhanced, 5.9 nTPM)
- VASH1: (tissue enhanced, 62.8 nTPM)
- VAT1L (vesicle amine transport 1 like): (tissue enhanced, 174.9 nTPM)
- VAX2: (group enriched, 10.3 nTPM)
- VN1R1: (tissue enhanced, 7.6 nTPM)
- VOPP1: (tissue enhanced, 233.4 nTPM)
- VSTM2A: (tissue enhanced, 13.2 nTPM)
- VSX1 (visual system homeobox 1): (group enriched, 32.9 nTPM)
- VSX2: (tissue enriched, 68.4 nTPM)
- VWC2L: (group enriched, 1.3 nTPM)
- WASF3: (tissue enhanced, 52.2 nTPM)
- WDR17 (WD repeat domain 17): (tissue enhanced, 26.4 nTPM)
- WDR31: (tissue enhanced, 16.6 nTPM)
- WFDC10B: (tissue enhanced, 10.6 nTPM)
- WIF1: (tissue enriched, 555.8 nTPM)
- XKR7 (XK related 7): (group enriched, 4.4 nTPM)
- YPEL2: (tissue enhanced, 77.1 nTPM)
- ZDHHC2: (tissue enhanced, 72.0 nTPM)
- ZFR2: (group enriched, 10.1 nTPM)
- ZMAT4: (group enriched, 4.1 nTPM)
- ZMYND19: (tissue enriched, 267.2 nTPM)
- ZNF30: (tissue enhanced, 14.4 nTPM)
- ZNF326 (zinc finger protein 326): (tissue enhanced, 48.7 nTPM)
- ZNF382: (tissue enhanced, 16.1 nTPM)
- ZNF385A: (tissue enhanced, 232.8 nTPM)
- ZNF385B: (tissue enhanced, 82.1 nTPM)
- ZNF491: (tissue enhanced, 8.9 nTPM)
- ZNF534: (group enriched, 1.0 nTPM)
- ZNF536: (tissue enhanced, 8.8 nTPM)
- ZNF540: (tissue enhanced, 23.9 nTPM)
- ZNF559-ZNF177: (tissue enhanced, 4.6 nTPM)
- ZNF560: (group enriched, 1.9 nTPM)
- ZNF593OS (ZNF593 opposite strand): (tissue enriched, 20.0 nTPM)
- ZNF625: (tissue enhanced, 8.2 nTPM)
- ZNF736: (tissue enhanced, 11.4 nTPM)
- ZNF804A: (tissue enhanced, 3.5 nTPM)
- ZNF875: (tissue enhanced, 130.2 nTPM)
- ZNF883: (tissue enhanced, 7.7 nTPM)
- ZPLD1 (zona pellucida like domain containing 1): (tissue enhanced, 2.3 nTPM)
